Organism: Homo sapiens
Source: Harmonizome dataset GeneRIF Biological Term Annotations
Set type: biological term
Association: gene-biological term associations from literature-supported statements describing functions of genes
Measurement: association by literature curation

Genes (40):
HSPA1A, TNFAIP6, NCSTN, CANX, MUC5B, LMAN2, LTF, PAEP, SLC1A4, PRG4, CDH1, CXCR4, F8, SIGLEC7, PTN, HSPA1B, FGFR2, ENGASE, L1CAM, CLEC4M, HGF, SLC1A5, CORIN, FGF2, DCN,
CD44, SIGLEC5, CXCL12, TLR2, LMAN1, LMAN2L, APOB, PPARG, FCGR3A, PF4, PGLYRP3, ALG9, SIGLEC9, CD209, TF

Gene list: oligosaccharides
